Organism: Danio rerio
Source: Alliance of Genome Resources disease annotations
Evidence codes: IEA electronic annotation

Associated genes (2):
- mark2a (MAP/microtubule affinity-regulating kinase 2a): implicated via orthology, IEA based on MARK2 (Hsa)
- mark2b (MAP/microtubule affinity-regulating kinase 2b): implicated via orthology, IEA based on MARK2 (Hsa)

Disease: autosomal dominant intellectual developmental disorder 76
An autosomal dominant intellectual developmental disorder that is characterized by developmental delay, mildly to severely impaired intellectual development with speech and language deficits, and autism and that has material basis in heterozygous mutation in the MARK2 gene on chromosome 11q13.
Identifier: DOID:0081468
Synonyms: INTELLECTUAL DEVELOPMENTAL DISORDER, AUTOSOMAL DOMINANT 76; obsolete autosomal dominant intellectual developmental disorder 76
Parent terms: is a autosomal dominant intellectual developmental disorder
